# KLF17 (KLF transcription factor 17)

Organism: Homo sapiens
Source: ChEA3 tissue library, hematopoietic
Content: genes co-expressed with the factor in samples of this tissue

Co-expressed genes (300):
TNFSF14, ZNF969P, TRBV5-6, DNAAF9, CHST6, CX3CL1, LYPD5, AC009238.6, ALG1L11P, RP11-385M4.2, DGKQ, BECN1, RP11-454K7.2, WI2-88277B6.1, RP11-688D15.1, RP11-375N15.1, DIRC3, RPL23AP27, CCDC40, WBP1LP7, RPS17P13, SIDT1, PSMC1P11, AC110926.4, RP1-296G17.3,
RP11-809N15.3, TRBJ1-1, PRR15, PDE4C, MOGAT3, ANKMY2, AC016712.1, MAGIX, FBXW10, SRL, SLC29A4, RPS3AP5, TCEAL1, HMGB1P39, ADAMTS7P4, RP11-144O23.22, TACC2, RP11-606P2.1, CELP, PCDHB1, FRG2, RP11-361M4.1, YWHAQP5, AL365202.1, KLK11,
Z97634.3, FFAR2, PLA2G4D, SLC51A, HCAR1, RP11-15G8.1, RP11-648O15.1, RPL3P7, VSTM4, FLG2, NDUFB8P1, ADAM29, PCDHGB8P, MTFMT, ADARB2, CTD-2550O8.7, ZNF382, CFAP74, NTAQ1, FER1L4, SLC47A1, KBTBD6, VPS36, FBXL8, RPL23AP65,
DRAXIN, DFFB, TCF23, MTREX, TRPV3, RP3-352A20.1, DENND2A, PRELID3BP7, ERN2, ZNF713, ATP6AP1L, MAPT, GOLGA6L1, CCL4, DUSP2, RP11-563H6.1, SVOP, TMEM130, SLC43A1, ZNF442, SLC28A2, RNF157, CLDN18, ZDHHC8BP, ZNF765,
RP11-791G16.2, DHRS2, RND2, SSTR2, EEF1A1P19, SLC1A6, IL17RD, RPL23AP2, RP11-627K11.1, DACT3, PTCD2, CPNE2, CTD-2027G2.1, FLJ42102, HMGN2P46, DDX50P2, PLA2G4C, EEF1A1P14, IGHVII-23-1, RBFOX3, SYCP2L, USP17L15, CTD-2021A8.3, SLC60A2, IGKV1OR9-2,
IQANK1, ZDHHC6, GGT6, ZDHHC24, CYP4B1, NPFFR1, ELF5, EEF1A1P13, PIGR, TTPA, PRKN, RPL21P119, RP1-34L19.1, PSPN, NICN1, CA6, LRRC36, TNNT2, FER1L5, CYP4F8, RP11-175B9.3, RP11-484L7.1, MOBP, SULT2A1, GREB1,
SMKR1, CTRC, AC073065.3, RIMKLA, MYH7B, HNRNPA3P4, CLCN2, RERG, PCDHGA8, AC012454.4, LRRC37A5P, CAMK2B, EEF1A1P11, CREG2, HAMP, KSR2, RP11-502F1.2, PCDHA5, CTB-147N14.7, DDX50, AL354828.1, RP11-529J17.5, FXYD6P3, RP11-627K11.5, RP11-17E15.1,
AC005042.1, AC006499.9, AC007322.5, AC008622.1, AC008641.1, AC011380.1, AC012363.1, AC016734.1, AC018902.1, AC022210.1, AC026449.1, AC055866.1, AC069499.1, AC073130.2, AC091304.1, AC098784.1, AC104581.1, AC105009.1, AC126407.1, AL049872.1, AL138751.1, AL158839.1, AL356135.1, AP001888.1, CR759815.1,
CR847794.1, CT476828.15, CT476828.7, CT476828.8, CTD-2031P19.4, GU182354.5, GU182358.3, HCG19P, IGHD1-1, IGHD1-14, IGHD1-20, IGHD1-26, IGHD1-7, IGHD1OR15-1A, IGHD1OR15-1B, IGHD2-21, IGHD4-11, IGHD4-17, IGHD4-23, IGHD4-4, IGHD4OR15-4A, IGHD4OR15-4B, IGHD5-12, IGHD5-18, IGHD5-24,
IGHD5-5, IGHD5OR15-5A, IGHD5OR15-5B, IGHD6-13, IGHD6-19, IGHD6-25, IGHD6-6, IGHD7-27, IGHV1OR16-2, IGHVIII-22-2, KRT18P53, NMTRS-TGA3-1, RP1-66C13.2, RP11-145M9.2, RP11-157B13.10, RP11-23E10.5, RP11-324E6.8, RP11-395E19.5, RP11-432M8.4, RP11-435I10.6, RP11-467N20.8, RP11-552E4.4, RP6-166C19.17, RP6-166C19.18, RP6-166C19.20,
RP6-166C19.23, RPL41P5, TRBD1, TRDD1, TRDD2, TRDD3, TSPY16P, USP9YP22, USP9YP24, WI2-1043J20.1, GS1-388B5.8, AC087651.1, TSPY21P, IGHVII-62-1, RP11-483E23.12, RP11-536P16.11, CH17-184J24.5, AC063956.1, AC063956.2, AC087499.8, CTD-2057D4.2, RP11-507A3.1, CT47A6, RP13-177J6.1, RP13-177J6.2,
TRAPPC2P9, RP11-105L10.1, RP1-37N7.7, ELOCP13, CTD-2579N5.4, RP5-1193P9.2, RP11-42I10.3, TSPY18P, TSPY19P, AC006335.10, RP11-485B17.12, KRTAP9-11P, CYP3A137P, TTYH1, GU182354.3, RP11-153F5.2, DUX4L12, CH17-223I5.7, AP000351.4, RP4-608O15.3, AC010154.2, RP11-790L1.3, RP11-1236K1.11, KRTAP5-14P, AL135842.1
